# Hypocalcification of dental enamel

Organism: Homo sapiens
Source: Human Phenotype Ontology gene annotations

A form of hypomineralization of enamel characterized by reduced calcification.

Genes with this phenotype in their diseases (1):
- RELT (RELT TNF receptor): amelogenesis imperfecta, type 3C (OMIM:618386)

Identifier: HP:0011084
Synonyms: Decreased enamel calcification; Poorly calcified tooth enamel
Parent terms: is a Enamel hypomineralization
